Compound: TETRACAINE
Species: Homo sapiens
Database: DGIdb

Targets (11):
- G6PD (glucose-6-phosphate dehydrogenase): FDA
- SCN10A (sodium voltage-gated channel alpha subunit 10): blocker; ChEMBL, TTD
- SCN11A (sodium voltage-gated channel alpha subunit 11): blocker; ChEMBL
- SCN1A (sodium voltage-gated channel alpha subunit 1): blocker; ChEMBL
- SCN2A (sodium voltage-gated channel alpha subunit 2): blocker; ChEMBL
- SCN3A (sodium voltage-gated channel alpha subunit 3): blocker; ChEMBL
- SCN4A (sodium voltage-gated channel alpha subunit 4): blocker; ChEMBL
- SCN5A (sodium voltage-gated channel alpha subunit 5): blocker; ChEMBL
- SCN7A (sodium voltage-gated channel alpha subunit 7): blocker; ChEMBL
- SCN8A (sodium voltage-gated channel alpha subunit 8): blocker; ChEMBL
- SCN9A (sodium voltage-gated channel alpha subunit 9): blocker; ChEMBL
